# external auditory canal stenosis

Organism: Mus musculus
Source: Mouse Genome Informatics, Mammalian Phenotype annotations of single-gene genotypes

abnormal narrowing or constriction of the external auditory canal

Genes whose perturbation gives this phenotype (1):
- Pax8 (paired box 8): Pax8<tm1Pgr>/Pax8<tm1Pgr> PMID:14981357

Identifier: MP:0031285
Synonyms: external acoustic meatus stenosis; narrow external auditory canal; narrowing of external auditory canal; stenosis of external auditory canal; stenotic external acoustic meatus; stenotic external auditory canal
Parent terms: is a abnormal external auditory canal morphology
